PMC6547541-13059 2019 1713 MOESM2 ESM.xlsx-PageRank DN-Unnamed 89
Homo sapiens, Enrichr library Rummagene signatures

Study: PMC6547541
Set type: gene sets mined from supplementary tables of open-access papers
Resource: https://rummagene.com/

Labelled down (23):
MED15, MICAL2, MRTFB, NR2F2, NR2F6, RALY, RUVBL2, SETD7, STK16, SUB1, TGIF2, THRAP3, TICAM1, TNFRSF1B, TNIP2, TOB2, TRAF7, WWC1, XRCC6, ZBED6, ZBTB16, ZFHX3, ZNF768
